Gene set: cataract
Species: Homo sapiens
Database: Harmonizome dataset DISEASES Text-mining Gene-Disease Association Evidence Scores
Description: Partial or complete opacity of the crystalline lens of one or both eyes that decreases visual acuity and eventually results in blindness. Some cataracts appear in infancy or in childhood, but most develop in older individuals. (Sternberg Diagnostic Surgical Pathology, 3rd ed.). Partial or complete opacity of the crystalline lens of one or both eyes that decreases visual acuity and eventually results in blindness. Some cataracts appear in infancy or in childhood, but most develop in older individuals. (Sternberg Diagnostic Surgical Pathology, 3rd ed.)|Partial or complete opacity on or in the lens or capsule of one or both eyes, impairing vision or causing blindness. The many kinds of cataract are classified by their morphology (size, shape, location) or etiology (cause and time of occurrence). (Dorland, 27th ed) (Experimental Factor Ontology, EFO_0001059)
Set type: disease
Association: gene-disease associations from automated text-mining of biomedical literature
Measurement: association by text-mining

Genes (513):
CRYGS, LAMA3, CRYAA, AKR1B1, GJA8, CRYGD, GJA3, CRYGC, CRYBB1, CRYBB2, MIP, BFSP2, CRYAB, CRYGB, CRYBA1, CRYBA4, CRYBB3, GALK1, CRYBA2, BFSP1, PAX6, HSF4, LIM2, GPX1, GPX5,
SORD, GPX4, SOD2, CAT, FTL, CAPN2, PEX19, GSR, HYCC1, PITX3, GALT, NHS, FOXE3, TGFB2, DNAH8, TMEM114, CRYGA, DPT, TGFB1, SUB1, CAST, FTH1, MAF, UST, OCRL,
TDRD7, CHMP4B, MYH9, OPA3, G6PD, ABHD12, SLC16A12, LOXL1, EPHA2, INS, IFITM2, CHMP4A, ELANE, FN1, GJA1, FLNA, GCNT2, NIN, ALB, GSTA4, GSTA1, GSTA3, GSTA2, FGF2, DNASE2B,
NARF, PLAT, NF2, RAI2, SIL1, KLK15, MIR184, CRYZ, VEGFA, DECR1, EBP, TF, MSRA, SIX5, GSS, MMP2, CRYGN, PBK, ATP2B1, GPR161, SRD5A3, GAPDH, SPARC, PISD, CNBP,
MFSD6L, MINAR1, DNTT, PRB3, CYP27A1, IDO1, FGF1, CASP3, SLC7A4, MSRB1, DMPK, OPN4, CCDC102A, AQP12B, SLC6A1, NR3C1, HSD17B1, HK1, PART1, HFE, RAB3GAP1, LYZ, WRN, CHCHD4, CSN1S1,
IKBKG, REPS2, AGK, COX19, GSTM1, NUBP2, IL6, TBC1D20, ATP2B2, UNC45B, MMP9, ADAMTSL4, FLVCR2, CAPN3, GHITM, TIMP2, BAX, COL11A1, CCL2, COL4A1, CYP11B1, PTMS, TAS1R1, FYCO1, CAPN10,
TXN, GPX3, PALM2AKAP2, TDRD9, GSTT1, GSTT4, FBN1, PTCH1, RBBP7, PRIMPOL, DNM2, SMAD2, MGST1, KYAT1, NUBP1, COA8, TNC, NUDT15, AKR1A1, PSIP1, VSX1, SLC4A11, LTBP1, MARK3, MGAM,
KIAA1671, AKR1E2, PKP3, SYAP1, CBARP, ANGPTL7, PEX10, PPT1, TGM1, HSPB1, ALDH18A1, MYOC, NHSL1, DOCK9, CP, TMEM70, CTNS, HSPA4, AXL, FBXO7, COL2A1, SIX6, TBATA, DES, PER1,
SLC23A2, PLPPR4, OTX2, PCNA, RAB3GAP2, EFHD2, PLA2G15, TIMP1, DUSP11, SMAD3, CAPN5, NOVA2, MFAP2, LCT, PRDX6, XPNPEP1, RPL21, NIPSNAP1, KYAT3, PXDN, IL1A, ISL2, TDRD6, ERCC2, ATF6,
MRPL13, ABCA4, MIR1273D, TNF, CTXN2, ALDH1A1, PTH, BCOR, SKIC8, SLC23A1, CDH1, BEST1, STXBP6, AKR7A3, MDH2, ATP2A3, LIF, KRT33A, GSTO2, ZBTB17, MDH1, BOC, CXCL10, CAPN15, CS,
MCAT, IDH3A, RCBTB2, XRCC1, LUM, CDON, AADAT, SYNRG, PLG, ICAM1, DNAJB1, NR2C1, SOX2, HPGDS, OGG1, AGMO, TSPAN12, HSPB3, GALNT16, CAPZB, ACKR1, WFS1, JUN, PYCR1, GALE,
ANXA5, CCT6A, ALG8, CTPS2, FBLN2, ADAMDEC1, ADAM9, PITX2, INPP5A, SLC4A4, GLO1, GFAP, DNAJA4, HMOX2, TENT5D, RNLS, TGFB3, MED13, CCN2, CTRL, MMD, DSCR8, BBS1, MLEC, BMP5,
CTSA, KCTD5, HSPB8, DSE, TET1, ACO2, HAND1, MMP1, AMD1, SPRY2, ENO2, CMC4, FRY, NXNL1, AFM, BUB1B, RBFOX1, SCX, PRCD, TTR, ERCC6, GLRX, IGF1, AKR1B10, ANK2,
COX17, GREM2, LTF, TJP1, MIOX, TDRD1, MGST2, GABRR1, ZFP64, MIA2, ALDOB, ANO10, HMX1, PCMTD1, KEAP1, MED4, CCL4, GNPAT, WIPF2, PROS1, COL4A5, POMC, DMBX1, ATF4, CARD17P,
ADRA1A, RECQL4, CKAP5, VCAN, CTDP1, ITSN2, LAP3, PEX7, PLIN1, SPG21, PRG2, CD4, NID1, BAG1, GAN, TYR, CALM3, CALM2, NCK2, SAG, KCNAB1, CALM1, LIG3, ZFP42, ABCB4,
NDP, GEN1, TGFBI, BCL2, NADK, ETNK1, DDO, LALBA, GRPR, CRABP1, DOCK5, BMP6, NOL3, PTPN9, SOX1, FBXO17, DCAF7, DACT1, H6PD, ACE, MMUT, CDH2, KRT3, IL1B, RPS6KA2,
PRAMEF9, BLOC1S6, HLA-C, REST, CAPNS1, CIB2, AIPL1, MIRLET7B, CHRDL2, NCOA6, SRA1, MTHFS, GNAS, LMNA, ALDH1B1, TKT, FGGY, RNF8, EGR1, CTSH, RAB18, ARHGEF1, ADGRL3, DCN, GGTLC2,
ALDH4A1, COX11, ZNHIT2, SZRD1, RHO, AKT1, MUC5B, ACP3, KRT4, ADH5, TFR2, EFNA5, PPP1R10, CFH, ARNT2, ADRA1D, ADAMTS18, GSN, HSPB6, A1CF, STAU1, HRAS, OAT, CXCL8, PLEKHA7,
PFKM, UFD1, KIR2DL4, SLC25A20, ST7, EPHA4, MYLK, SLC25A6, ATP2B4, LAX1, LOX, B3GLCT, TTC39A, TP53INP1, ACTG1, AQP1, PSMA4, MPIG6B, DHDH, VIT, GFER, STK38, CDK11A, CXCL2, TAC1,
PDLIM1, SLC7A11, CALD1, APEH, CENPV, SIX4, SEPTIN2, SIX1, RHOB, SRP72, HAGH, ANGPTL6, PLD2, NEDD9, LGALS7, TALDO1, MNX1, MS4A2, KCNJ12, PPCS, GSTM3, CTH, HSPA5, LARGE1, DKK3,
ADRB2, PPARD, ARL6IP5, LDHC, HP, HPR, TNFSF13B, SLC6A7, FADD, ADIPOR1, PARP1, HLA-DMA, ANG
